Organism: Bos taurus
Source: Gene Ontology annotations
Aspect: cellular component
Evidence codes: IBA biological aspect of ancestor; IEA electronic annotation

Genes annotated directly (3):
- TRMT6: part of, IEA; IBA
- TRMT61A: part of, IEA; IBA
- TRMT61B: part of, IEA; IBA

GO term: tRNA (m1A) methyltransferase complex
A protein complex involved in the catalysis of the formation of the modified nucleotide 1-methyladenosine (m1A) in tRNA. In yeast, it is a heterotetramer of two subunits, Gcd10p and Gcd14p, while in bacteria and archaea it is a homotetramer.
Identifier: GO:0031515
Parent terms: is a tRNA methyltransferase complex
